Organism: Homo sapiens
Source: MSigDB 2026.2.Hs, Human Phenotype Ontology

Members (44):
KRT74, TP63, TCOF1, ZBTB20, LRP1, MAP2K2, DCLRE1C, ZMPSTE24, HR, RAG1, TWIST2, BRAF, ANAPC1, POLR1B, EDARADD, RECQL, POLR3A, EDA, MAP2K1, PKP1, SF3B4, ODC1, DSP, LMNA, JUP,
FRAS1, FGF10, NECTIN4, KRT85, PHGDH, SOX18, RIPK4, GJB2, KRAS, POLR1D, CWC27, POLR1C, RECQL4, MBTPS2, RNU12, CDSN, AR, HOXC13, RAG2

Gene list: HP_ABSENT_FACIAL_HAIR
Absent facial hair. Absence of facial hair. [https://orcid.org/0000-0002-0736-9199]
Exact source: HP:0002550
